GO term: bronchus cartilage development
Species: Mus musculus
Database: Gene Ontology annotations
Description: The process whose specific outcome is the progression of lung cartilage over time, from its formation to the mature structure. Cartilage is a connective tissue dominated by extracellular matrix containing collagen type II and large amounts of proteoglycan, particularly chondroitin sulfate.
Identifier: GO:0060532
Synonyms: pulmonary cartilage development
Parent terms: is a cartilage development; part of bronchus development
Aspect: biological process
Evidence codes: IMP mutant phenotype

Genes annotated directly (2):
- Sox9 (SRY (sex determining region Y)-box 9): acts upstream of or within, IMP PMID:24218621
- Srf (serum response factor): acts upstream of or within, IMP PMID:24218621
